# congenital myasthenic syndrome 19

Organism: Caenorhabditis elegans
Source: Alliance of Genome Resources disease annotations
Evidence codes: IEA electronic annotation

A congenital myasthenic syndrome characterized by autosomal recessive inheritance of defects in the neuromuscular junction resulting in generalized muscle weakness, exercise intolerance, and respiratory insufficiency that has material basis in homozygous mutation in the COL13A1 gene on chromosome 10q22.

Associated genes (2):
- col-99 (Cuticle collagen 99;Putative cuticle collagen 99): implicated via orthology, IEA based on COL13A1 (Hsa), Col13a1 (Mmu)
- col-135 (COLlagen): implicated via orthology, IEA based on Col13a1 (Mmu)

Identifier: DOID:0110673
Synonyms: CMS19; COL13A1-RELATED CONDITION
Parent terms: is a autosomal recessive disease; is a congenital myasthenic syndrome
